ARL5A
Homo sapiens, Harmonizome dataset Pathway Commons Protein-Protein Interactions

ADP-ribosylation factor-like 5A. The protein encoded by this gene belongs to the ARF family of GTP-binding proteins. With its distinctive nuclear/nucleolar localization and interaction with HP1alpha, the protein is developmentally regulated and may play a role(s) in nuclear dynamics and/or signaling cascades during embryonic development. Alternative splicing results in multiple transcript variants encoding different isoforms. This gene has multiple pseudogenes. [provided by RefSeq, Jul 2008] (NCBI Entrez Gene Database, 26225)

Link: http://www.ncbi.nlm.nih.gov/gene/26225
Set type: interacting protein
Association: protein-protein associations from low-throughput or high-throughput protein-protein interaction data
Measurement: association by data aggregation

Genes (477):
ABI1, ABR, ACAP2, ACSF2, ADRM1, AGK, ANAPC7, ANKFY1, ANXA6, ANXA9, AP1S1, AP2A1, AP2A2, AP2B1, AP2M1, AP3B1, AP3D1, AP3M1, AP3S1, APP, APPL2, ARAF, ARAP3, ARCN1, ARF6,
ARFGEF1, ARFGEF2, ARFRP1, ARHGAP1, ARHGAP17, ARHGAP18, ARHGAP8, ARHGEF1, ARHGEF10L, ARHGEF2, ARHGEF26, ARL15, ARL2, ARL6IP1, ARL8B, ATG3, ATP6V0C, ATP6V1A, ATP6V1B2, ATP6V1C2, ATP6V1D, ATP6V1E1, ATP6V1H, ATR, BAIAP2,
BCAP31, BIN1, BLOC1S1, BLOC1S2, BLOC1S4, BNIP1, CAB39, CALM1, CALR, CASK, CBX1, CBX3, CBX5, CDC23, CDC42, CDC42BPB, CDC42BPG, CDC42SE2, CDIPT, CDK1, CDK11A, CDK5, CHEK1, CHMP6, CHP1,
CIB1, CISD2, CKAP5, CLASP2, CLCN7, CLN5, CLPB, CLTA, COG3, COG4, COG5, COPB1, COPB2, COPE, COPZ1, CPLX1, CSNK1D, CSNK2A2, CTSA, CUX1, DCTN2, DGKQ, DIAPH1, DNM1L, DOCK1,
DOCK5, DOP1B, DTNBP1, DUSP3, DYNC1I2, DYNC1LI1, DYNC1LI2, DYNLL1, DYNLRB1, ECSIT, EGFR, EHD1, EHD4, ELAVL1, ELMO3, EPB41L2, EPB41L5, EPHB2, ERBB3, ERBIN, ERGIC1, ERGIC2, ERLIN2, EXOC1, EXOC2,
EXOC3, EXOC4, EXOC5, EXOC6, EXOC7, EXOC8, EXPH5, FERMT1, FGD3, FGD4, FIG4, FLII, FNBP1L, GADD45GIP1, GALC, GAPVD1, GBA1, GBF1, GDI2, GM2A, GNA11, GNAQ, GOLGA7, GOLIM4, GOLPH3,
GOLPH3L, GOLT1B, GOPC, GOSR1, GOSR2, GPRC5A, GRTP1, GSK3B, GTPBP1, HAUS1, HAUS3, HAX1, HGS, HIP1, HIP1R, HLA-B, HNF4A, HOOK1, HOOK2, HTT, ILK, IRF9, IST1, ITPK1, JAK1,
KHDRBS1, KIF11, KIF5B, KLC1, KLC2, KLC4, KNTC1, KPNA2, LAMP1, LAMP2, LAMTOR3, LANCL1, LEMD3, LIN7C, LRBA, LSG1, LYN, MAD2L1, MAP1S, MAP2K2, MAP2K3, MAP2K4, MAPK1, MAPK13, MAPK14,
MAPK3, MAPK8, MAPKAPK2, MCM2, MOB1B, MON2, MOSPD2, MTOR, MVB12A, MVP, MYO6, MYOF, NAAA, NAGLU, NAPA, NAPG, NCAPG, NCSTN, NEDD1, NEK6, NEK9, NEU1, NF1, NF2, NIBAN2,
NKIRAS2, NMT1, NRAS, NRF1, NSF, NUDC, OSBP, OSBPL11, OSBPL3, OSBPL8, OXSR1, PACSIN2, PCTP, PCYOX1, PDCD4, PDS5A, PDS5B, PDZD8, PGAM5, PHLDA2, PHLDA3, PICK1, PIK3R1, PIK3R4, PITPNA,
PITPNM1, PLA2G4A, PLEK2, PLEKHA1, PLEKHF2, PLIN3, PMF1, PPM1B, PPP1CA, PPP2R1B, PPP2R2A, PPT1, PRKAA1, PRKAB1, PRKAG1, PRKAR2A, PRKDC, PSAP, PSEN1, PTK2, PTK2B, PTP4A1, PTPN1, PTPN6, PTPN9,
RAB13, RAB18, RAB1A, RAB1B, RAB20, RAB21, RAB25, RAB2A, RAB35, RAB3GAP2, RAB43, RAB5A, RAB5B, RAB7A, RAB8A, RAB9A, RABL2A, RAC1, RALA, RALB, RANBP1, RANGAP1, RAP1A, RAP1GDS1, RAP2B,
RB1, RBX1, REPS1, RHEB, RHOA, RHOF, RHOG, RHOT1, RHOT2, RIC8A, RIN1, RINT1, RMND1, ROCK1, RPS6KA1, RPS6KA3, RPS6KA4, RPS6KA5, RRAS, RRAS2, RSU1, RUFY1, SACM1L, SCAMP1, SCAMP2,
SCAMP3, SCAMP4, SCARB2, SCFD2, SCYL1, SDF4, SEC22B, SEC31A, SEC61A1, SEC61B, SEC61G, SEL1L, SELENBP1, SEPTIN10, SEPTIN11, SEPTIN2, SEPTIN7, SEPTIN8, SEPTIN9, SFT2D2, SGK3, SH2D3A, SH3BP1, SH3GL2, SH3GLB1,
SH3GLB2, SHD, SIGMAR1, SKP1, SLC30A9, SMAD1, SMAD2, SMAD4, SMC1A, SMC3, SMC4, SNAP23, SNAP29, SNAPIN, SNF8, SNTB2, SNX1, SNX12, SNX13, SNX14, SNX15, SNX17, SNX2, SNX27, SNX3,
SNX4, SNX5, SNX6, SNX7, SNX8, SNX9, SPC25, STAM, STARD7, STAT1, STAT3, STAT5A, STAT5B, STAT6, STEAP3, STK38, STK39, STOML2, STX12, STX17, STX18, STX3, STX4, STX5, STX7,
STXBP2, STXBP3, SYK, SYNJ2BP, TAF1, TAGLN2, TAOK1, TAOK3, TAP1, TAP2, TBC1D1, TBC1D10B, TBC1D15, TBC1D17, TBC1D4, TBC1D9B, TELO2, TGFBR1, TGFBRAP1, TJP2, TLN1, TM9SF1, TMED1, TNFAIP8, TNK1,
TRAPPC3, TRAPPC4, TRAPPC5, TRIM28, TSC1, TSG101, TTC19, TTI1, TUBGCP2, TXLNA, UNC93B1, URGCP, USE1, USO1, USP9X, VAC14, VAMP3, VAPA, VAPB, VASP, VPS11, VPS16, VPS18, VPS25, VPS26A,
VPS28, VPS29, VPS33A, VPS33B, VPS35, VPS36, VPS37B, VPS39, VPS45, VPS51, VPS52, VRK1, VTA1, WASH2P, WASHC4, WASHC5, WDFY1, WDFY3, WLS, XPO4, XPO7, XPOT, YIF1A, YKT6, ZFPL1,
ZW10, ZWILCH
